FAM35A
Homo sapiens, miEAA, miRTarBase mature

microRNAs (18):
- hsa-miR-3925-5p
- hsa-miR-802
- hsa-miR-5089-3p
- hsa-miR-6131
- hsa-miR-187-5p
- hsa-miR-5700
- hsa-miR-124-3p
- hsa-miR-4490
- hsa-miR-4773
- hsa-miR-133a-5p
- hsa-miR-586
- hsa-miR-4666a-5p
- hsa-miR-548v
- hsa-miR-222-3p
- hsa-miR-138-5p
- hsa-miR-545-5p
- hsa-miR-222-5p
- hsa-miR-221-3p
